GO term: acetylglucosaminyltransferase activity
Species: Danio rerio
Database: Gene Ontology annotations
Description: Catalysis of the transfer of an N-acetylglucosaminyl residue from UDP-N-acetyl-glucosamine to a sugar.
Identifier: GO:0008375
Synonyms: GlcNAc transferase activity
Parent terms: is a UDP-glycosyltransferase activity; is a hexosyltransferase activity
Child terms with annotated genes: glucuronyl-galactosyl-proteoglycan 4-alpha-N-acetylglucosaminyltransferase activity (1); alpha-1,3-mannosylglycoprotein 2-beta-N-acetylglucosaminyltransferase activity (2); beta-1,3-galactosyl-O-glycosyl-glycoprotein beta-1,6-N-acetylglucosaminyltransferase activity (2); beta-1,4-mannosylglycoprotein 4-beta-N-acetylglucosaminyltransferase activity (2); chitin synthase activity (4); N-acetylglucosaminyldiphosphodolichol N-acetylglucosaminyltransferase activity (2); N-acetyllactosaminide beta-1,6-N-acetylglucosaminyltransferase activity (1); alpha-1,3-mannosylglycoprotein 4-beta-N-acetylglucosaminyltransferase activity (3); alpha-1,6-mannosylglycoprotein 2-beta-N-acetylglucosaminyltransferase activity (1); N-acetyllactosaminide beta-1,3-N-acetylglucosaminyltransferase activity (5); protein N-acetylglucosaminyltransferase activity (1); phosphatidylinositol N-acetylglucosaminyltransferase activity (2); O-fucosylpeptide 3-beta-N-acetylglucosaminyltransferase activity (2); beta-1,3-galactosyl-O-glycosyl-glycoprotein beta-1,3-N-acetylglucosaminyltransferase activity (1); acetylgalactosaminyl-O-glycosyl-glycoprotein beta-1,6-N-acetylglucosaminyltransferase activity (1); lactosylceramide 1,3-N-acetyl-beta-D-glucosaminyltransferase activity (2); glucuronosyl-N-acetylglucosaminyl-proteoglycan 4-alpha-N-acetylglucosaminyltransferase activity (4); protein O-acetylglucosaminyltransferase activity (3)
Aspect: molecular function
Evidence codes: IBA biological aspect of ancestor; IEA electronic annotation; ISS sequence or structural similarity

Genes annotated directly (3):
- pomgnt2 (protein O-linked mannose N-acetylglucosaminyltransferase 2 (beta 1,4-)): enables, ISS
- zgc:101663 (zgc:101663): enables, IBA; IEA
- mgat4b (alpha-1,3-mannosyl-glycoprotein 4-beta-N-acetylglucosaminyltransferase B): enables, IBA; IEA

Genes annotated directly: enables, IBA (6):
- ext1b (exostosin glycosyltransferase 1b)
- ext1c (exostoses (multiple) 1c)
- gcnt7 (glucosaminyl (N-acetyl) transferase family member 7)
- gcnt3 (glucosaminyl (N-acetyl) transferase 3, mucin type)
- ext1a (exostosin glycosyltransferase 1a)
- gcnt4a (glucosaminyl (N-acetyl) transferase 4a)

Genes annotated directly: enables, IEA (8):
- pomgnt1 (protein O-linked mannose N-acetylglucosaminyltransferase 1 (beta 1,2-))
- b3gnt3.2 (UDP-GlcNAc:betaGal beta-1,3-N-acetylglucosaminyltransferase 3, tendem duplicate 2)
- b3gnt3.3 (UDP-GlcNAc:betaGal beta-1,3-N-acetylglucosaminyltransferase 3, tandem duplicate 3)
- mgat1b (alpha-1,3-mannosyl-glycoprotein 2-beta-N-acetylglucosaminyltransferase b)
- mgat4c (mgat4 family member C)
- mgat4a (alpha-1,3-mannosyl-glycoprotein 4-beta-N-acetylglucosaminyltransferase A)
- mgat1a (alpha-1,3-mannosyl-glycoprotein 2-beta-N-acetylglucosaminyltransferase a)
- b3gnt3.1 (UDP-GlcNAc:betaGal beta-1,3-N-acetylglucosaminyltransferase 3, tandem duplicate 1)

Further genes annotated to more specific terms (24):
- alg13 (ALG13 UDP-N-acetylglucosaminyltransferase subunit)
- b3gnt2a (UDP-GlcNAc:betaGal beta-1,3-N-acetylglucosaminyltransferase 2a)
- b3gnt2b (UDP-GlcNAc:betaGal beta-1,3-N-acetylglucosaminyltransferase 2b)
- b3gnt2l (UDP-GlcNAc:betaGal beta-1,3-N-acetylglucosaminyltransferase 2, like)
- b3gnt5a (UDP-GlcNAc:betaGal beta-1,3-N-acetylglucosaminyltransferase 5a)
- b3gnt5b (UDP-GlcNAc:betaGal beta-1,3-N-acetylglucosaminyltransferase 5b)
- chs1 (chitin synthase 1)
- chs3 (chitin synthase 3)
- chs4 (chitin synthase 4)
- eogt (EGF domain specific O-linked N-acetylglucosamine transferase)
- ext2 (exostosin glycosyltransferase 2)
- extl3 (exostosin like glycosyltransferase 3)
- im:7140096 (im:7140096)
- mfng (MFNG O-fucosylpeptide 3-beta-N-acetylglucosaminyltransferase)
- mgat3a (beta-1,4-mannosyl-glycoprotein 4-beta-N-acetylglucosaminyltransferase a)
- mgat3b (beta-1,4-mannosyl-glycoprotein 4-beta-N-acetylglucosaminyltransferase b)
- ogt.2 (O-linked N-acetylglucosamine (GlcNAc) transferase, tandem duplicate 2)
- piga (phosphatidylinositol glycan anchor biosynthesis, class A)
- pigp (phosphatidylinositol glycan anchor biosynthesis, class P)
- rfng (RFNG O-fucosylpeptide 3-beta-N-acetylglucosaminyltransferase)
- si:ch73-91k6.2 (si:ch73-91k6.2)
- si:dkey-160o24.3 (si:dkey-160o24.3)
- si:dkey-175m17.6 (si:dkey-175m17.6)
- zgc:92907 (zgc:92907)
